Organism: Rattus norvegicus
Source: Gene Ontology annotations
Aspect: biological process
Evidence codes: IDA direct assay; IMP mutant phenotype

Genes annotated directly (3):
- Fas (Fas cell surface death receptor): involved in, IMP PMID:29970988
- Cers2 (ceramide synthase 2): involved in, IMP PMID:22393241
- Mir182 (microRNA 182): involved in, IDA PMID:22917588

GO term: negative regulation of Schwann cell migration
Any process that stops, prevents or reduces the frequency, rate or extent of Schwann cell migration.
Identifier: GO:1900148
Synonyms: down regulation of Schwann cell migration; down-regulation of Schwann cell migration; downregulation of Schwann cell migration
Parent terms: is a regulation of Schwann cell migration; is a negative regulation of glial cell migration
Regulates: negatively regulates Schwann cell migration
